decreased protein localization to nucleoplasm during cellular response to hydroxyurea
Schizosaccharomyces pombe, PomBase single-locus phenotype annotations

A cell phenotype observed in the vegetative growth phase of the life cycle in which the localization of a protein to the nucleoplasm is decreased during a cellular response to hydroxyurea.

Identifier: FYPO:0002540
Synonyms: decreased protein localisation to nucleoplasm during cellular response to hydroxyurea; decreased protein localization to nucleoplasm during cellular response to HU; decreased protein localization to nucleoplasm during cellular response to hydroxyurea during vegetative growth; reduced protein localization to nucleoplasm during cellular response to hydroxyurea
Parent terms: is a decreased protein localization to nucleoplasm; is a abnormal protein localization to nucleoplasm during cellular response to hydroxyurea
Child terms with annotated genes: decreased protein localization to nucleoplasm during cellular response to DNA damage (3)

Genes whose perturbation gives this phenotype (1):
- clp1 (Cdc14 family protein phosphatase Clp1): clp1-3A (amino_acid_mutation, Not assayed or wild type, microscopy) PMID:22918952

Further genes annotated to more specific terms (3):
- nse1 (Smc5-6 complex ubiquitin-protein ligase E3 subunit Nse1)
- rtt109 (histone lysine acetyltransferase Rtt109)
- set9 (histone lysine H4-K20 methyltransferase Set9)
